Organism: Caenorhabditis elegans
Source: Gene Ontology annotations
Aspect: biological process
Evidence codes: IBA biological aspect of ancestor

Genes annotated directly (1):
- tcab-1 (WD_REPEATS_REGION domain-containing protein): involved in, IBA

GO term: Cajal body organization
A process that is carried out at the cellular level which results in the assembly, arrangement of constituent parts, or disassembly of Cajal bodies, nuclear bodies that appear ultrastructurally as a tangle of coiled, electron-dense threads roughly 0.5 micrometers in diameter and are enriched in ribonucleoproteins, and certain general RNA polymerase II transcription factors.
Identifier: GO:0030576
Synonyms: Cajal body organisation
Parent terms: is a nuclear body organization
